Organism: Homo sapiens
Source: Enrichr library TRRUST Transcription Factors 2019
Set type: curated targets of a transcription factor
Resource: https://www.grnpedia.org/trrust/

Genes (9):
CCND1 CAD MECOM CD44 CDH1 CDKN1A CDKN2A FOS ABCG2

Set: SMARCA4 human
